renal tubular transport disease
Danio rerio, Alliance of Genome Resources disease annotations

Genetic defects in the selective or non-selective transport functions of the KIDNEY TUBULES.

Identifier: DOID:447
Synonyms: inborn renal tubular transport disorder; Kidney Tubular Transport, Inborn Error; Kidney Tubular Transport, Inborn Errors; Renal Tubular Transport Errors; renal tubular transport, inborn error; renal tubular transport, inborn errors
Parent terms: is a kidney disease; is a inherited metabolic disorder
Child terms with annotated genes: Gitelman syndrome (5); Liddle syndrome (5); Dent disease (5); renal hypomagnesemia 5 with ocular involvement (1); renal hypomagnesemia 4 (1); renal hypomagnesemia 6 (2); renal hypomagnesemia 7, with or without dilated cardiomyopathy (1); hypophosphatemic nephrolithiasis/osteoporosis 2 (2); Donnai-Barrow syndrome (2); X-linked nephrolithiasis type I (2); nephrogenic syndrome of inappropriate antidiuresis (2); iminoglycinuria (1); oculocerebrorenal syndrome (2); Fanconi syndrome (10); renal tubular acidosis (29); Bartter disease (11); pseudohypoaldosteronism (11); Renal Aminoacidurias (8); Familial Hypophosphatemia (9); renal glycosuria (5)
Evidence codes: IEA electronic annotation

Associated genes (1):
- auh (AU RNA binding methylglutaconyl-CoA hydratase): implicated via orthology, IEA based on AUH (Hsa)

Further genes annotated to more specific terms (100):
atp6v0a1a, atp6v0a1b, atp6v0a2a, atp6v0a2b, atp6v1b2a, atp6v1b2b, avpr2aa, avpr2ab, bcs1l, bsnd, ca2, cahz, camkmt, clcn3, clcn4, clcn5a, clcn5b, clcnk, cldn19, cnnm2a, cnnm2b, ctns, ctsba, ctsbb, cul3a,
cul3b, cyp11c1, egf, ehhadh, fam20ca, fam20cb, fgf2, fgf23, gatm, hecw1b, hnf4a, hnf4b, hnrnph1, hnrnph1l, itcha, itchb, kcnj1a.1, kcnj1a.2, kcnj1a.3, kcnj1a.4, kcnj1a.5, kcnj1a.6, kcnj1b, klhl3, lrp2a,
lrp2b, ndnl2, ndufaf6, nedd4a, nedd4l, nherf1a, nherf1b, nr3c2, ocrl, phex, rhcga, rhcgb, rhcgl1, rragd, si:ch73-173p19.2, slc12a1, slc12a3, slc16a12a, slc16a12b, slc1a1, slc34a1a, slc34a1b, slc36a1, slc3a1, slc4a10a,
slc4a10b, slc4a11, slc4a1a, slc4a1b, slc4a2a, slc4a2b, slc4a3, slc4a4a, slc4a4b, slc4a5a, slc4a5b, slc4a7, slc5a2, slc6a19a.1, slc6a19a.2, slc6a19b, slc7a9, stk39, tcirg1b, wnk1a, wnk1b, wnk2, wnk3, wnk4a, wnk4b
